# AREB3 binding targets

Organism: Arabidopsis thaliana
Source: Plant Cistrome DAP-seq (O'Malley et al. 2016)
Assay: DAP-seq on native, methylated leaf genomic DNA
Peaks: 4617
Target rule: peak summit from 1,000 bp upstream to 200 bp downstream of the gene start

Genes with a peak near their start (2628):
A/N-InvC, AAE14, AAE17, AAE3, AAE7, AAH, AAP7, AAPT1, ABA1, ABCA10, ABCA11, ABCA12, ABCA9, ABCB21, ABCB24, ABCB28, ABCC13, ABCC5, ABCF1, ABCF2, ABCF5, ABCG1, ABCG16, ABCG25, ABCG38,
ABCG7, ABCI19, ABCI21, ABF3, ABI5, ABIL1, ACA8, ACC2, ACD2, ACR1, ACR6, ACR8, ACT12, ACX2, ACYB-2, ADF3, ADH1, ADK, ADT5, AE7, AFP1, AFP2, AFP3, AGL17, AGL21,
AGL41, AGL44, AGL91, AGO1, AGP1, AGP2, AGT2, AGY1, AHG1, AHL18, AIR12, AIRP2, AK-HSDH I, AK-HSDH II, AK3, AKR4C10, ALB3, ALDH3I1, ALDH5F1, ALDH6B2, ALG3, ALIS5, ALP, ALPHA-VPE, ALY1,
AMSH2, AMY3, ANNAT1, ANT1, ANTR2, AOX1A, AOX2, APK2B, APPR6, APR1, APR2, APS1, AQI, ARA-2, ARA12, ARD4, ARF19, ARF2, ARLA1C, ARO2, ARP8, AS1, ASG1, ASG4, ASIL1,
ASIL2, ASN1, ASP3, AT-HSFA7B, AT1G01240, AT1G01830, AT1G01840, AT1G02074, AT1G02660, AT1G02670, AT1G02700, AT1G02816, AT1G03030, AT1G03040, AT1G03050, AT1G03180, AT1G03260, AT1G03270, AT1G03440, AT1G03520, AT1G04320, AT1G04420, AT1G04500, AT1G04501, AT1G04560,
AT1G04570, AT1G04770, AT1G04985, AT1G05340, AT1G05350, AT1G05440, AT1G05805, AT1G05870, AT1G06120, AT1G06360, AT1G06690, AT1G07030, AT1G07080, AT1G07175, AT1G07210, AT1G07480, AT1G07590, AT1G07870, AT1G08040, AT1G08170, AT1G08210, AT1G08890, AT1G09470, AT1G09480, AT1G09520,
AT1G10020, AT1G10090, AT1G10350, AT1G10590, AT1G11010, AT1G11020, AT1G11070, AT1G11230, AT1G11380, AT1G11480, AT1G11880, AT1G11960, AT1G11970, AT1G12030, AT1G12120, AT1G12130, AT1G12570, AT1G12600, AT1G12630, AT1G12990, AT1G13640, AT1G13820, AT1G14010, AT1G14020, AT1G14205,
AT1G14345, AT1G14490, AT1G14730, AT1G15140, AT1G15150, AT1G15165, AT1G15170, AT1G15175, AT1G15180, AT1G15290, AT1G15320, AT1G15330, AT1G15730, AT1G15740, AT1G15800, AT1G15810, AT1G15830, AT1G16290, AT1G16740, AT1G16790, AT1G18090, AT1G18270, AT1G18310, AT1G18320, AT1G18360,
AT1G18460, AT1G18610, AT1G18680, AT1G18740, AT1G18770, AT1G18773, AT1G18940, AT1G18950, AT1G19000, AT1G19140, AT1G19210, AT1G19320, AT1G19394, AT1G19396, AT1G19490, AT1G19650, AT1G19660, AT1G19680, AT1G19840, AT1G19880, AT1G19970, AT1G19980, AT1G20070, AT1G20100, AT1G20110,
AT1G20170, AT1G20180, AT1G20225, AT1G20230, AT1G20480, AT1G20691, AT1G20890, AT1G20940, AT1G20970, AT1G21326, AT1G21440, AT1G21510, AT1G21670, AT1G21680, AT1G21770, AT1G21790, AT1G21940, AT1G21950, AT1G21975, AT1G22160, AT1G22510, AT1G22600, AT1G22750, AT1G22767, AT1G22850,
AT1G22860, AT1G23040, AT1G23070, AT1G23200, AT1G23440, AT1G23710, AT1G23830, AT1G24530, AT1G24580, AT1G25300, AT1G25400, AT1G25422, AT1G25570, AT1G26510, AT1G26665, AT1G26690, AT1G26761, AT1G26930, AT1G27000, AT1G27150, AT1G27330, AT1G27420, AT1G27461, AT1G27470, AT1G27480,
AT1G27670, AT1G27930, AT1G27990, AT1G28395, AT1G28530, AT1G28540, AT1G28640, AT1G28820, AT1G28830, AT1G29060, AT1G29310, AT1G29870, AT1G30130, AT1G30320, AT1G30430, AT1G30630, AT1G30640, AT1G30660, AT1G31150, AT1G31270, AT1G32710, AT1G33350, AT1G33360, AT1G33590, AT1G33600,
AT1G33610, AT1G33612, AT1G34340, AT1G34420, AT1G34630, AT1G35780, AT1G36380, AT1G42440, AT1G42480, AT1G43580, AT1G44000, AT1G44080, AT1G47970, AT1G47980, AT1G48100, AT1G48120, AT1G48830, AT1G48840, AT1G48953, AT1G48960, AT1G49330, AT1G49450, AT1G49870, AT1G49952, AT1G50270,
AT1G50440, AT1G50450, AT1G50732, AT1G51210, AT1G51400, AT1G52220, AT1G52325, AT1G52342, AT1G52343, AT1G52347, AT1G52590, AT1G52600, AT1G52615, AT1G52618, AT1G52680, AT1G52695, AT1G52790, AT1G52800, AT1G52855, AT1G52905, AT1G52990, AT1G53025, AT1G53163, AT1G53400, AT1G53560,
AT1G53770, AT1G53935, AT1G53950, AT1G54050, AT1G54095, AT1G54200, AT1G54310, AT1G54840, AT1G54850, AT1G55140, AT1G55160, AT1G55265, AT1G55365, AT1G55820, AT1G56040, AT1G56045, AT1G56165, AT1G56220, AT1G56500, AT1G57540, AT1G58110, AT1G59950, AT1G60200, AT1G60380, AT1G60610,
AT1G61065, AT1G61200, AT1G61240, AT1G61370, AT1G61780, AT1G61790, AT1G62181, AT1G62305, AT1G62420, AT1G63290, AT1G63420, AT1G63720, AT1G63860, AT1G63880, AT1G64010, AT1G64020, AT1G64050, AT1G64065, AT1G64120, AT1G64130, AT1G64180, AT1G64385, AT1G64470, AT1G64618, AT1G65870,
AT1G66553, AT1G66830, AT1G66890, AT1G67310, AT1G67400, AT1G67590, AT1G67700, AT1G67785, AT1G67792, AT1G67856, AT1G68300, AT1G68430, AT1G68440, AT1G68500, AT1G68526, AT1G68650, AT1G68875, AT1G69460, AT1G69470, AT1G69480, AT1G69570, AT1G69890, AT1G70420, AT1G70480, AT1G70590,
AT1G70640, AT1G70650, AT1G70750, AT1G70780, AT1G70782, AT1G70949, AT1G70950, AT1G71000, AT1G71110, AT1G71350, AT1G71695, AT1G71710, AT1G71840, AT1G72020, AT1G72030, AT1G72140, AT1G72190, AT1G72410, AT1G72510, AT1G72760, AT1G72820, AT1G73050, AT1G73120, AT1G73130, AT1G73170,
AT1G73390, AT1G73860, AT1G73875, AT1G73885, AT1G73920, AT1G73980, AT1G74370, AT1G74448, AT1G74450, AT1G74730, AT1G74770, AT1G74780, AT1G74840, AT1G74929, AT1G75090, AT1G75170, AT1G75460, AT1G75490, AT1G75530, AT1G75590, AT1G75600, AT1G75620, AT1G75730, AT1G75740, AT1G75760,
AT1G75770, AT1G75800, AT1G76020, AT1G76240, AT1G76290, AT1G76440, AT1G76450, AT1G76570, AT1G76600, AT1G76620, AT1G76870, AT1G77220, AT1G77250, AT1G77370, AT1G77400, AT1G77480, AT1G77770, AT1G77810, AT1G78020, AT1G78070, AT1G78140, AT1G78150, AT1G78172, AT1G78230, AT1G78790,
AT1G78910, AT1G78995, AT1G79150, AT1G79630, AT1G79780, AT1G79950, AT1G80230, AT1G80550, AT1G80555, AT1G80570, AT1G80610, AT1G80850, AT2G01010, AT2G01023, AT2G01275, AT2G01422, AT2G01580, AT2G01600, AT2G01920, AT2G03630, AT2G03700, AT2G03740, AT2G03810, AT2G04100, AT2G04190,
AT2G04845, AT2G04850, AT2G05160, AT2G05430, AT2G09970, AT2G09990, AT2G13720, AT2G14510, AT2G14710, AT2G15695, AT2G15950, AT2G15960, AT2G16365, AT2G17295, AT2G17500, AT2G17590, AT2G17680, AT2G17850, AT2G17960, AT2G18240, AT2G18340, AT2G18540, AT2G18680, AT2G18876, AT2G19210,
AT2G19310, AT2G19320, AT2G19400, AT2G19410, AT2G19790, AT2G19796, AT2G19802, AT2G19940, AT2G20250, AT2G20560, AT2G20562, AT2G20760, AT2G21030, AT2G21040, AT2G21130, AT2G21300, AT2G21430, AT2G21510, AT2G21720, AT2G21780, AT2G21960, AT2G22080, AT2G22155, AT2G22241, AT2G23171,
AT2G23370, AT2G23790, AT2G24020, AT2G24130, AT2G24360, AT2G24410, AT2G24420, AT2G24440, AT2G24550, AT2G25270, AT2G25430, AT2G25460, AT2G25890, AT2G26380, AT2G26500, AT2G27310, AT2G27330, AT2G27340, AT2G27420, AT2G27590, AT2G27630, AT2G28200, AT2G28330, AT2G28720, AT2G28730,
AT2G28920, AT2G28940, AT2G28990, AT2G29628, AT2G30000, AT2G30700, AT2G30766, AT2G30945, AT2G31130, AT2G31271, AT2G31580, AT2G31585, AT2G31790, AT2G31850, AT2G31940, AT2G32020, AT2G32220, AT2G32315, AT2G32320, AT2G32415, AT2G32487, AT2G33180, AT2G33630, AT2G33640, AT2G34450,
AT2G34460, AT2G34620, AT2G34990, AT2G35215, AT2G35250, AT2G35260, AT2G35880, AT2G36030, AT2G36140, AT2G36145, AT2G36200, AT2G36571, AT2G36580, AT2G36630, AT2G36632, AT2G36670, AT2G36895, AT2G37240, AT2G37290, AT2G37470, AT2G37478, AT2G37480, AT2G37650, AT2G37660, AT2G37780,
AT2G37810, AT2G37870, AT2G37880, AT2G37980, AT2G38000, AT2G38365, AT2G38544, AT2G38550, AT2G38610, AT2G38660, AT2G38740, AT2G38820, AT2G38905, AT2G39170, AT2G39260, AT2G39270, AT2G39280, AT2G39851, AT2G39855, AT2G39865, AT2G39870, AT2G39950, AT2G40120, AT2G40310, AT2G40350,
AT2G40400, AT2G40600, AT2G40860, AT2G41190, AT2G41250, AT2G41312, AT2G41380, AT2G41710, AT2G41790, AT2G41870, AT2G42220, AT2G42560, AT2G42750, AT2G42910, AT2G42950, AT2G42975, AT2G43120, AT2G43240, AT2G43320, AT2G43390, AT2G43480, AT2G44230, AT2G44300, AT2G44304, AT2G44320,
AT2G44330, AT2G44660, AT2G44730, AT2G44920, AT2G45010, AT2G45300, AT2G45590, AT2G45610, AT2G45630, AT2G45720, AT2G45730, AT2G45820, AT2G45840, AT2G45910, AT2G46170, AT2G46290, AT2G46300, AT2G46308, AT2G46520, AT2G46535, AT2G46550, AT2G46630, AT2G46640, AT2G46787, AT2G46910,
AT2G47350, AT2G47390, AT2G47660, AT2G47710, AT2G47720, AT2G47740, AT2G47780, AT2G48000, AT2G48030, AT2G48130, AT3G01060, AT3G01270, AT3G01322, AT3G01570, AT3G01572, AT3G01850, AT3G01860, AT3G02030, AT3G02315, AT3G02320, AT3G02330, AT3G02335, AT3G02340, AT3G02390, AT3G02480,
AT3G02960, AT3G03150, AT3G03160, AT3G03180, AT3G03440, AT3G03680, AT3G03790, AT3G04250, AT3G04860, AT3G05193, AT3G05260, AT3G05390, AT3G05400, AT3G05425, AT3G05430, AT3G05460, AT3G05600, AT3G05700, AT3G05858, AT3G06280, AT3G06570, AT3G06590, AT3G06670, AT3G06750, AT3G06780,
AT3G06868, AT3G07115, AT3G07150, AT3G07250, AT3G07260, AT3G07350, AT3G07730, AT3G07940, AT3G08020, AT3G08600, AT3G08630, AT3G08650, AT3G08670, AT3G08890, AT3G08960, AT3G09100, AT3G09140, AT3G09550, AT3G09670, AT3G09870, AT3G10250, AT3G10330, AT3G10415, AT3G10510, AT3G10595,
AT3G10915, AT3G11395, AT3G11415, AT3G11560, AT3G11770, AT3G12150, AT3G12210, AT3G12320, AT3G12470, AT3G12502, AT3G13040, AT3G13130, AT3G13310, AT3G13510, AT3G13670, AT3G13740, AT3G13980, AT3G14067, AT3G14160, AT3G14330, AT3G14340, AT3G14595, AT3G14870, AT3G15090, AT3G15180,
AT3G15200, AT3G15250, AT3G15251, AT3G15280, AT3G15290, AT3G15357, AT3G15520, AT3G15548, AT3G15550, AT3G15630, AT3G15670, AT3G15810, AT3G16117, AT3G16120, AT3G16175, AT3G16300, AT3G16800, AT3G16851, AT3G16990, AT3G17250, AT3G17365, AT3G17520, AT3G17530, AT3G17680, AT3G18170,
AT3G18350, AT3G18360, AT3G18362, AT3G18860, AT3G18950, AT3G19000, AT3G19035, AT3G19274, AT3G19340, AT3G19390, AT3G20015, AT3G20170, AT3G20300, AT3G20340, AT3G21120, AT3G21320, AT3G21600, AT3G21620, AT3G21781, AT3G22250, AT3G22440, AT3G22670, AT3G22710, AT3G22910, AT3G22968,
AT3G22970, AT3G23080, AT3G23700, AT3G24180, AT3G24190, AT3G24240, AT3G24517, AT3G24612, AT3G24614, AT3G24615, AT3G24780, AT3G24840, AT3G25160, AT3G25233, AT3G25240, AT3G25880, AT3G26000, AT3G26910, AT3G26935, AT3G27025, AT3G27210, AT3G27250, AT3G27360, AT3G27470, AT3G27600,
AT3G27680, AT3G27809, AT3G27870, AT3G28430, AT3G28590, AT3G28690, AT3G29075, AT3G29305, AT3G29310, AT3G29720, AT3G30460, AT3G31910, AT3G42148, AT3G42150, AT3G43110, AT3G44950, AT3G45750, AT3G46020, AT3G46450, AT3G46630, AT3G46720, AT3G47010, AT3G47020, AT3G47040, AT3G47160,
AT3G47341, AT3G48390, AT3G48510, AT3G48515, AT3G48820, AT3G48830, AT3G49140, AT3G49220, AT3G49540, AT3G49796, AT3G49830, AT3G50380, AT3G50650, AT3G50651, AT3G50690, AT3G50845, AT3G50850, AT3G50860, AT3G50895, AT3G50910, AT3G51000, AT3G51200, AT3G51250, AT3G51360, AT3G51470,
AT3G51510, AT3G51750, AT3G51890, AT3G51980, AT3G51990, AT3G52105, AT3G52110, AT3G52220, AT3G52230, AT3G52470, AT3G53040, AT3G53170, AT3G53400, AT3G53402, AT3G53470, AT3G53640, AT3G53650, AT3G53668, AT3G53670, AT3G53830, AT3G53850, AT3G54000, AT3G54130, AT3G54440, AT3G54500,
AT3G54680, AT3G54760, AT3G54804, AT3G55570, AT3G55573, AT3G55700, AT3G55840, AT3G55930, AT3G55940, AT3G56020, AT3G56050, AT3G56140, AT3G56320, AT3G56330, AT3G56350, AT3G56360, AT3G56370, AT3G56580, AT3G56600, AT3G56750, AT3G56810, AT3G56920, AT3G57540, AT3G57890, AT3G57970,
AT3G58060, AT3G58140, AT3G58440, AT3G58450, AT3G58640, AT3G58980, AT3G59052, AT3G59200, AT3G59470, AT3G59580, AT3G60200, AT3G60470, AT3G60510, AT3G60540, AT3G60690, AT3G61260, AT3G61290, AT3G61420, AT3G61560, AT3G61690, AT3G61826, AT3G61870, AT3G61930, AT3G61960, AT3G62110,
AT3G62140, AT3G62260, AT3G62590, AT3G62710, AT3G62790, AT3G62870, AT3G62970, AT3G62988, AT3G62990, AT3G63070, AT3G63210, AT3G63290, AT3G63340, AT3G63480, AT4G00040, AT4G00085, AT4G00170, AT4G00695, AT4G00700, AT4G00810, AT4G00840, AT4G00990, AT4G01130, AT4G01670, AT4G01860,
AT4G01865, AT4G01880, AT4G01883, AT4G01985, AT4G02005, AT4G02110, AT4G02120, AT4G02370, AT4G02690, AT4G02940, AT4G03010, AT4G03100, AT4G03150, AT4G03200, AT4G03340, AT4G04690, AT4G05070, AT4G05071, AT4G05470, AT4G06534, AT4G08230, AT4G08330, AT4G08949, AT4G09060, AT4G09120,
AT4G09432, AT4G09630, AT4G09750, AT4G10730, AT4G10940, AT4G10955, AT4G10970, AT4G11175, AT4G11355, AT4G11560, AT4G11570, AT4G11845, AT4G11910, AT4G12130, AT4G12432, AT4G12680, AT4G13010, AT4G13245, AT4G13530, AT4G13840, AT4G14310, AT4G14315, AT4G14420, AT4G14490, AT4G14500,
AT4G14530, AT4G14620, AT4G14622, AT4G14720, AT4G14740, AT4G14900, AT4G15080, AT4G15120, AT4G15140, AT4G15470, AT4G15545, AT4G15620, AT4G15660, AT4G15670, AT4G15955, AT4G16155, AT4G16180, AT4G16190, AT4G16490, AT4G16500, AT4G16510, AT4G16550, AT4G16560, AT4G16630, AT4G16660,
AT4G16970, AT4G17280, AT4G17540, AT4G17560, AT4G17718, AT4G17720, AT4G17765, AT4G18150, AT4G18230, AT4G18580, AT4G18590, AT4G18810, AT4G18815, AT4G18920, AT4G19130, AT4G19140, AT4G19220, AT4G19380, AT4G19420, AT4G19480, AT4G19550, AT4G20250, AT4G20760, AT4G21010, AT4G21020,
AT4G21060, AT4G21260, AT4G21310, AT4G21926, AT4G21930, AT4G22217, AT4G22592, AT4G22820, AT4G23420, AT4G23490, AT4G23610, AT4G23620, AT4G24100, AT4G24110, AT4G24480, AT4G25580, AT4G25620, AT4G25660, AT4G25670, AT4G25672, AT4G25690, AT4G25692, AT4G26450, AT4G26630, AT4G26770,
AT4G26810, AT4G26910, AT4G27415, AT4G27530, AT4G27657, AT4G27840, AT4G27930, AT4G27980, AT4G29000, AT4G29390, AT4G29400, AT4G29610, AT4G29905, AT4G29950, AT4G29960, AT4G30060, AT4G30250, AT4G30490, AT4G30500, AT4G30620, AT4G30630, AT4G30780, AT4G30830, AT4G31115, AT4G31310,
AT4G31330, AT4G31340, AT4G31510, AT4G32030, AT4G32080, AT4G32105, AT4G32295, AT4G32330, AT4G32440, AT4G32480, AT4G32750, AT4G32760, AT4G33080, AT4G33420, AT4G33467, AT4G33540, AT4G33550, AT4G33560, AT4G33625, AT4G33840, AT4G33905, AT4G33980, AT4G34320, AT4G34630, AT4G34840,
AT4G35170, AT4G35720, AT4G35820, AT4G35850, AT4G36600, AT4G36700, AT4G36750, AT4G36820, AT4G36960, AT4G36980, AT4G37220, AT4G37240, AT4G37380, AT4G37480, AT4G37895, AT4G38060, AT4G38401, AT4G38410, AT4G38700, AT4G38810, AT4G38940, AT4G38950, AT4G39050, AT4G39700, AT4G39838,
AT4G39952, AT4G39986, AT4G40011, AT4G40065, AT4G40070, AT5G01075, AT5G01260, AT5G01350, AT5G01850, AT5G01881, AT5G02090, AT5G02160, AT5G02170, AT5G02430, AT5G02570, AT5G02580, AT5G02660, AT5G02811, AT5G02910, AT5G02940, AT5G02950, AT5G02960, AT5G03140, AT5G03285, AT5G03495,
AT5G03905, AT5G04000, AT5G04010, AT5G04090, AT5G04250, AT5G04270, AT5G04460, AT5G04885, AT5G04920, AT5G05200, AT5G05210, AT5G05220, AT5G05250, AT5G05330, AT5G05430, AT5G05435, AT5G05965, AT5G06220, AT5G06970, AT5G06980, AT5G07090, AT5G08139, AT5G08430, AT5G09370, AT5G09445,
AT5G09940, AT5G10070, AT5G10080, AT5G10190, AT5G10340, AT5G10740, AT5G10745, AT5G10980, AT5G10990, AT5G11090, AT5G11560, AT5G11650, AT5G11700, AT5G11980, AT5G11990, AT5G12930, AT5G12940, AT5G13100, AT5G13140, AT5G14370, AT5G14500, AT5G15175, AT5G15180, AT5G15190, AT5G15500,
AT5G15510, AT5G15570, AT5G15845, AT5G15853, AT5G15910, AT5G15948, AT5G15950, AT5G16090, AT5G16110, AT5G16120, AT5G16200, AT5G16210, AT5G16375, AT5G16500, AT5G16810, AT5G16990, AT5G17040, AT5G17233, AT5G17262, AT5G17460, AT5G17560, AT5G17660, AT5G17670, AT5G17750, AT5G18320,
AT5G18340, AT5G18380, AT5G18390, AT5G18450, AT5G18460, AT5G18470, AT5G18630, AT5G18850, AT5G18910, AT5G18920, AT5G19390, AT5G19930, AT5G19940, AT5G19970, AT5G20190, AT5G21940, AT5G21960, AT5G22070, AT5G22190, AT5G22450, AT5G22470, AT5G22580, AT5G22730, AT5G22788, AT5G22794,
AT5G22820, AT5G22920, AT5G23280, AT5G23330, AT5G23470, AT5G23535, AT5G23690, AT5G23890, AT5G24060, AT5G24130, AT5G24580, AT5G24810, AT5G24820, AT5G24940, AT5G24970, AT5G24980, AT5G25100, AT5G25240, AT5G25280, AT5G25550, AT5G26010, AT5G27238, AT5G27460, AT5G27470, AT5G27730,
AT5G27760, AT5G28060, AT5G28160, AT5G28262, AT5G28520, AT5G29560, AT5G33390, AT5G35450, AT5G35460, AT5G36100, AT5G36210, AT5G37667, AT5G37710, AT5G37910, AT5G38200, AT5G39090, AT5G39240, AT5G39350, AT5G39520, AT5G39535, AT5G39560, AT5G39570, AT5G40340, AT5G40660, AT5G40670,
AT5G40800, AT5G40855, AT5G40860, AT5G40945, AT5G41050, AT5G41060, AT5G41100, AT5G41120, AT5G41170, AT5G41460, AT5G42050, AT5G42092, AT5G42440, AT5G42570, AT5G42610, AT5G42680, AT5G43100, AT5G43400, AT5G43540, AT5G43550, AT5G43770, AT5G43830, AT5G43870, AT5G44060, AT5G44310,
AT5G44860, AT5G45480, AT5G45630, AT5G45660, AT5G45690, AT5G45700, AT5G45740, AT5G45745, AT5G45790, AT5G45840, AT5G46380, AT5G46390, AT5G46870, AT5G46874, AT5G47020, AT5G47160, AT5G47180, AT5G47190, AT5G47210, AT5G47380, AT5G47400, AT5G47420, AT5G47530, AT5G47550, AT5G47590,
AT5G47920, AT5G48320, AT5G48610, AT5G48655, AT5G49140, AT5G49152, AT5G49320, AT5G49540, AT5G49555, AT5G49700, AT5G50136, AT5G50140, AT5G50230, AT5G50460, AT5G51110, AT5G51150, AT5G51340, AT5G51900, AT5G51980, AT5G52420, AT5G52430, AT5G52495, AT5G52500, AT5G52580, AT5G52660,
AT5G52950, AT5G52960, AT5G52980, AT5G52990, AT5G53050, AT5G53260, AT5G53270, AT5G53410, AT5G53440, AT5G53490, AT5G53570, AT5G54300, AT5G54540, AT5G54760, AT5G54970, AT5G55040, AT5G55070, AT5G55135, AT5G55180, AT5G55580, AT5G55640, AT5G55670, AT5G55950, AT5G56040, AT5G56100,
AT5G56190, AT5G56590, AT5G57100, AT5G57230, AT5G57345, AT5G57610, AT5G57760, AT5G57785, AT5G57790, AT5G58090, AT5G58100, AT5G58150, AT5G58160, AT5G58400, AT5G58570, AT5G58575, AT5G58620, AT5G58800, AT5G59080, AT5G59330, AT5G59740, AT5G59960, AT5G59990, AT5G61100, AT5G61190,
AT5G61520, AT5G61530, AT5G61820, AT5G61830, AT5G61997, AT5G62420, AT5G62710, AT5G63190, AT5G63380, AT5G63630, AT5G63640, AT5G63700, AT5G64170, AT5G64180, AT5G64220, AT5G64320, AT5G64430, AT5G64710, AT5G64780, AT5G64790, AT5G64850, AT5G64910, AT5G64970, AT5G64980, AT5G65120,
AT5G65130, AT5G65166, AT5G65205, AT5G65260, AT5G65300, AT5G65370, AT5G65440, AT5G65900, AT5G65950, AT5G66050, AT5G66052, AT5G66053, AT5G66120, AT5G66340, AT5G66480, AT5G66520, AT5G66568, AT5G66580, AT5G66650, AT5G66660, AT5G66800, AT5G66810, AT5G67140, AT5G67410, AT5G67455,
AT5G67460, ATAF1, ATATH8, ATB' BETA, ATCSA-1, ATERDJ3A, ATERDJ3B, ATG18B, ATG8E, ATG8G, ATGSTF13, ATH13, ATK1, AtLEA4-1, ATLP-1, AtMT4b, ATOEP16-2, ATP-PRT2, ATP3, ATPC1, ATRAD17, ATS3, AtS40-3, ATSDI1, ATSK12,
ATSPO11-1, ATTPPA, AUG6, AUR2, AXR3, AXS2, BAG1, BAG2, BAK1, BAM1, BAM2, BAM4, BARD1, BBD1, BBX10, BBX19, BBX27, BBX28, BBX29, BBX31, BBX32, BCE2, BEH2, BEH3, BES1,
BETA-OHASE 2, BETA-VPE, BGLU25, BGLU43, BGLU44, BIM2, BIP3, BMY3, BOA, BOR5, BPS2, BRCA2(IV), BRCA2B, BRG2, BRU6, BRXL4, BT1, BT2, BTI3, BTS, BUB3.1, BUG22, bZIP, bZIP5, BZIP60,
c-NAD-MDH1, CAB1, CAB2, CAC1, CAD5, CAD9, CALS1, CALS5, CAM2, CAMBP25, CAP1, CaS, CAT2, CAT7, CAX3, CAX7, CBF1, CBF2, CBF4, CBSX4, CCA1, CCB3, CDF1, CDF2, CDF3,
CDG1, CDPK6, CDT1A, CDT1B, CEJ1, CER1, CESA1, CESA10, CGLD27, CH1, CHR17, CHR4, CHY1, CID6, CIPK12, CIPK15, CIPK16, CIPK22, ckl4, CKX5, CLF, CLH1, CLPB3, CLS, CLT1,
CNGC19, CNI1, CNX1, CNX3, CO, COL2, COL4, COL5, COR15A, COR27, COR314-TM2, COR413-PM1, COR413-PM2, COR47, CP12-1, CPA, CPI1, CPK15, Cpn60beta3, CPR5, CPSRP54, cPT1, CPUORF47, CRCK2, CRD1,
CRF1, CRF3, CRF4, CRF5, CRK3, CRL, CRR21, CRR3, CRSH, CRT1a, CRT1b, CRY3, CS26, CSD1, CSP3, CSY3, CW9, CXE18, CXIP4, CYCA1;2, CYCB2;3, CYCD1;1, CYCP2;1, cycp3;1, CYCT1;2,
CYP715A1, CYP71B34, CYP71B4, CYP79C1, CYP81D4, CYP86A7, CYP97B3, CYSA, CYTC-2, DAA1, DAL1, DAN1, DAU2, DAW1, DAYSLEEPER, DDL, DEAR2, DEG4, DER1, DGAT3, DGD1, DGK1, DHAR3, DHDPS2, DIN10,
DIN4, DJ1A, DJ1B, DL1E, DMC1, DML2, DREB1A, DREB2A, DREB2B, DREB2C, DRT112, DTA2, DUF6, DUO1, DWA3, DWF5, ECA4, ECH2, ECIP1, ECP63, EDA4, EDA8, EDL3, EDR2, EIF4A-2,
EIF4G, ELF4-L1, ELF7, EMB1135, EMB1968, EMB2421, EMB2766, EMB3126, EMB3147, EMB975, EMF1, ENDO5, ENODL11, ENODL16, ENODL2, ENP, EOL1, EPC1, EPR1, ERCC1, ERD10, ERD14, ERD2, ERD5, ERD9,
ERF11, ERF15, ERF38, ERF4, ERF8, ERS, ETC1, ETC2, ETFQO, ETG1, ETP1, EX1, EXL2, EXL4, EXLA1, EXLA2, EXO70H3, EXPA16, EXPA2, FAP1, FBA1, FBH3, FBP, FBS1, FBS3,
FBW2, FD1, FdC2, FDH, FED A, FER2, FER3, FER4, Fes1C, FHY1, FIB, FIM1, FKF1, FLC, FLR1, FMO, FMO GS-OX1, FMO GS-OX3, FMO GS-OX4, FRO3, ftsh7, FUS9, FUT3, FUT4, FZL,
G2484-1, G3Pp4, GA3OX2, GALS2, GAMMA CA3, GAMMA-VPE, GAPCP-1, GAPCP-2, GATA1, GATL2, GAUT4, GAUT7, GB1, GBF1, GBF2, GBF3, GBSS1, GCL2, GDPD2, GDPD5, GEA6, GEX2, GH3.1, GH3.3, GH9A1,
GH9A3, GH9B16, GI, GIF3, GLN1;5, GLX1, GLYI4, GLYI7, GolS1, GolS10, GolS2, GolS3, GPX5, GPX6, GPX8, GR1, GRF3, GRF8, GRH1, GRP2, GRP2B, GSTF3, GSTF8, GSTL3, GSTU1,
GSTU9, GTE7, GTE8, GTL1, GUN5, GUT1, H2AXA, HA11, HA3, HAB1, HAB2, HAE, HAI2, HAOX2, HAT2, HB17, HCA2, HCEF1, HCF107, HCF109, HCF136, HCF244, HEME1, HEME2, HGO,
HHP2, HHP3, HIRA, HIS1-3, HIT3, HMGB2, HMGB3, HMGB4, HMGB6, HOG1, HON4, HON5, HPR, HRD, Hrd1B, HSA32, HSF3, HTA12, HTA7, HTA8, HTB11, HTB9, HUB2, HVA22B, HVA22K,
HY2, I-2, IAA14, IAA30, IAA7, IBR5, ICK1, ICME-LIKE2, IDD1, IDH-V, IKU1, IM, IMD2, IMPA-9, INT1, iPGAM2, IPT1, IPT5, iqd32, IQD5, IRX14, IRX9-L, ISU1, IWS1, JAC1,
KAB1, KAI2, KAT2, KICP-02, KIN10, KIN2, KINESIN-12B, KING1, KLCR2, KMS2, KNAT4, KT2/3, KUP3, KUP5, LAC7, LACS8, LBD1, LBD4, LBD41, LCBK2, LCR49, LCV2, LDOX, LEA7, LEJ2,
LHB1B1, LHB1B2, LHCA1, LHCA2, LHCA4, Lhca5, Lhca6, LHCB2.2, LHCB2.3, LHCB4.1, LHCB6, LHY, LIG6, LON2, LOX3, LP1, LPA3, LPAT5, LPPepsilon1, LPPgamma, LPR1, LSF1, LSM3B, LTP3, LTP4,
LUP2, M10, MAF3, MAN7, MAP18, MAP65-2, MAPKKK14, MAPKKK16, MAPKKK17, MAPKKK18, MBD4, MBD7, MC4, MCCA, MCM10, MCM8, MDAR1, MEB2, MEE31, MEE62, MEE65, MEE67, MEF20, MES8, MGH3,
MGP3, MGT10, MIOX1, MIPS1, MIPS2, MIPS3, MIR156c, MIR159a, MIR164c, MIR165a, MIR167c, MIR168a, MIR169g, MIR172b, MIR408, MIR777, MIR825, MKK10, MKK6, MLO4, MPC, MPK15, MPK20, MPK5, MPK7,
MRB1, MRH1, MRL1, MRL7-L, MS5, MSD1, MSH4, MSL2, MSRB1, MT1A, MT2B, MTACP-1, MTHSC70-2, MTM1, MTP11, MUR3, MYB102, MYB105, MYB107, MYB116, MYB122, MYB3, MYB47, MYB70, MYB73,
MYB74, MYB77, MYB79, NAC019, NAC032, NAC046, NAC048, NAC053, NAC062, NAC069, NAC076, NAC086, NAC089, NAC102, NAC2, NAC3, NAD-ME2, NADP-ME1, NAMT1, NCED9, NDA1, NDB2, NDB3, NDF5, NdhL,
NdhO, NEF1, NEK6, NET2C, NET3A, NF-YA1, NF-YB3, NF-YB5, NF-YB8, NF-YC11, NF-YC2, NF-YC9, NFC5, NFD4, NFU1, NG1, NHD1, NHX3, NMD3, NodGS, NOL, NPL41, NPR3, NPX1, NPY3,
NRPB6A, NRS/ER, NS1, NSP2, NTF2A, NTL8, NTM1, NTMC2T2.1, NTMC2T5.1, NTMC2T6.2, NUDT2, NUDX25, NYC1, NYE1, OEP6, OHP, OLEO1, OPT3, ORA47, ORG1, ORP1C, OTLD1, OTP81, OXS2, p24beta2,
P58IPK, P5CS1, PAA2, PABN1, PAO3, PAP16, PAP18, PARC6, PBP1, PBS2, PCAP1, PCL1, PD1, PDAT, PDC2, PDH-E1 BETA, PDIL1-1, PDIL1-3, PDIL1-6, PDIL2-2, PDS1, PDV1, PDX1.2, PEI1, PEN3,
PER1, PERK14, PETE1, PEX11D, PEX12, PEX22, PFA-DSP3, PFK2, PGP1, PGR5-LIKE A, PHB5, PHO2, Phox3, PHR1, PHS1, PI4K GAMMA 4, PI4K GAMMA 7, PID, PIF4, PIL6, PIMT2, PIN4, PIPK10, PIRL4, PIRL6,
PIRL9, PLP3b, PLPB, PMAT1, PMEPCRF, PMSR4, PNC2, PnsL2, POD1, POP2, POR C, PP2-A15, PP2A, PP2CG1, PPa2, PPD1, PQL3, PRA1.A3, PRA1.B4, PRA8, PREP1, PRF5, PRIN2, PRK, PRN,
PRR3, PRR5, PRR7, PRR9, PRS2, PSAE-1, PSAE-2, PSAF, PSAH-1, PSAH2, PSAN, PSAT1, PSB27, PSB28, PSB29, PSBO1, PSBO2, PSBP-1, PSBP-2, PSBQ-2, PSBQA, PSBR, PSBTN, PSBW, PSI-P,
PSRP5, PSY1, PTAC16, PTF1, PUB18, PUB19, PUB24, PUB9, PUM18, PUM20, PUM5, PUR7, PYE, PYL7, PYR4, PYRB, RAB18, RAB1A, RAB1C, RAB28, RAB6A, RABA1c, RABA2b, RABA4a, RABA4B,
RAD23C, RAD4, RAP2.6, RBCS1A, RBCS3B, RBL, RBOHB, RD20, RD26, RDM1, REN1, RGF6, RGP2, RH20, RHC1A, RHD1, RHL2, RIBA2, RIBA3, RKF3, RKP, RLP1, RLP16, RLP26, RLP28,
RLP29, RMA1, RMA2, ROC3, ROD1, ROH1, ROPGEF1, ROPGEF6, RPA70C, RPAC43, RPC14, RPL23AA, RPL27, RPL3P, RPN12b, RPS15, RPS15AD, RPS2, RS31, RSH3, RSZ21, RTFL6, RTNLB13, RUG2, RUP1,
RVE1, RVE2, S6K2, SAC8, SAG20, SAH7, SAMTL, SAR1B, SARA1A, SBE2.1, SBPASE, SBT4.13, SCL8, SCO1, scpl1, scpl17, scpl20, SCPL49, SD3, SDF2, SDG11, SDG14, SDH2-1, SDH2-3, SDN2,
SDR5, SEC, SEC22, SEC61 BETA, SEP3, SFH12, SGF29a, SGR2, SHD, SHL1, SHV3, SIEL, SIG4, SIP2, SIP3, SIP4, SIRANBP, SK13, SK20, SK21, SKIP1, SKIP16, SKIP2, SKIP6, SKP2A,
SKP2B, SLK1, SLK2, smB, SmD3, SMO1-2, SNRK2.3, SNRK2.7, SOL1, SPA4, SPD1, SPHK1, SPHK2, SPL5, SPPA, SPS1, SPS3F, SQE6, SQP2, SQS1, SR1, SR45, SRF2, SRF4, SRG3,
SRS, SRS4, SRS5, SS1, SS3, SS4, SSP4b, STE1, STP14, STR18, STY1, STY17, STY8, SUC1, SUC2, SUC5, SULTR1;2, SUVH9, SWI1, SYN2, SYP131, SYP23, SYP43, SYP73, SYTA,
TAF14, TAPX, TAT7, TBL19, TBL22, TBL27, TBL41, TBL45, TBP1, TBP2, TDP1, TEM1, TET14, TET2, TET3, TET4, THH1, THIC, TIC, Tic22-III, TIL, TIM10, TIM17-1, TIN1, TIR1,
TKL, TLP-3, TMAC2, TMM, TOC1, TOC132, TOM2A, TOM3, TON1B, TPC1, TPPE, TPPF, TPPG, TPPH, TPS7, TPX1, TRFL1, TRFL2, TRFL3, TRFL6, TRM34, TRM5, TRM6, TROL, TRP1,
TRX-M4, TSPO, TTG2, TUA4, TZP, U2AF35B, U3D, UBC16, UBC18, UBC32, UBQ10, UCP3, UGE1, UGE2, UGE5, UGP1, UGT73C7, UGT75B2, UGT78D2, UGT78D3, UGT84A2, UMAMIT11, UMAMIT22, UMAMIT9, UNE11,
UNE18, UNE5, UP6, UPL4, UTR1, UVR3, UXS3, VAB1, VAMP712, VDAC1, VHA-A2, VHP2;2, VPS41, VPS54, VRN5, VTE1, VTI1B, WIN2, WIP1, WIP2, WNK3, WNK4, WNK6, WOX13, WOX5,
WRKY2, WRKY35, WRKY39, WRKY47, WRKY51, WRKY8, WUS, XBAT33, XRCC4, XT2, XTH6, XTH7, XTH9, XYP1, Y14, YCF37, YLMG2, YSL5, YSL6, YUC10, YUC8, ZAT, ZF14, ZF2, ZFHD1,
ZFWD1, ZIF1, ZKT

Family: bZIP
Product: ABA-responsive element binding protein 3
GEO sample: GSM1925773
